Organism: Rattus norvegicus
Source: Gene Ontology annotations
Aspect: biological process
Evidence codes: ISO sequence orthology

Genes annotated directly (1):
- Endog (endonuclease G): involved in, ISO

GO term: mitochondrial DNA catabolic process
The chemical reactions and pathways resulting in the breakdown of mitochondrial DNA.
Identifier: GO:0032043
Synonyms: mitochondrial DNA breakdown; mitochondrial DNA catabolism; mitochondrial DNA degradation; mtDNA breakdown; mtDNA catabolic process; mtDNA catabolism
Parent terms: is a DNA catabolic process; is a mitochondrial DNA metabolic process
